# FLI1-AS1

Organism: Homo sapiens
Source: miEAA, NPInter mature

microRNAs (4):
- hsa-miR-330-3p
- hsa-miR-346
- hsa-miR-760
- hsa-miR-326
